sulfur amino acid biosynthetic process
Homo sapiens, Harmonizome dataset GO Biological Process Annotations 2023

The chemical reactions and pathways resulting in the formation of amino acids containing sulfur, comprising cysteine, methionine and selenocysteine. (Gene Ontology, GO_0000097)

Link: http://amigo.geneontology.org/amigo/term/GO_0000097
Set type: biological process
Association: gene-biological process associations from curated gene annotations
Measurement: association by literature curation

Genes (8):
- CTH (cystathionine gamma-lyase)
- MTHFD1 (methylenetetrahydrofolate dehydrogenase, cyclohydrolase and formyltetrahydrofolate synthetase 1)
- GGT1 (gamma-glutamyltransferase 1)
- CDO1 (cysteine dioxygenase type 1)
- MTR (5-methyltetrahydrofolate-homocysteine methyltransferase)
- MTHFR (methylenetetrahydrofolate reductase)
- CBS (cystathionine beta-synthase)
- MTRR (5-methyltetrahydrofolate-homocysteine methyltransferase reductase)
